Organism: Homo sapiens
Source: RegNetwork

Targets (1):
TCF12

Regulator: OLIG3 (oligodendrocyte transcription factor 3)
